Organism: Homo sapiens
Source: Harmonizome dataset DisGeNET Gene-Disease Associations
Set type: disease
Association: gene-disease associations curated from genetic association studies
Measurement: genetic association by data aggregation from genome-wide association and other genetic association studies

Genes (28):
WNT3 ARID1A HSPG2 PGAP2 PIGL FOXF1 TRAF7 WASHC5 RAF1 MCTP2 CASR HOXD13 MKS1 PACS1 GATA6 TAPT1 PIGO PIGY POR AFP PGAP3 PIGW PIGV FANCB CCDC22
NRAS SCARF2 NIPBL

Gene set: Single Umbilical Artery
Single umbilical artery (SUA) is the absence of one of the two umbilical arteries surrounding the fetal bladder and in the fetal umbilical cord. (Human Phenotype Ontology, HP_0001195)
Link: https://www.disgenet.org/browser/0/1/0/C1384670
